annulate lamellae (GO:0005642)
Homo sapiens, miEAA, GO Annotations indirect mature

microRNAs (231):
hsa-let-7a-5p, hsa-let-7e-5p, hsa-let-7g-5p, hsa-miR-100-5p, hsa-miR-101-3p, hsa-miR-106a-5p, hsa-miR-106b-3p, hsa-miR-106b-5p, hsa-miR-1183, hsa-miR-1200, hsa-miR-1233-5p, hsa-miR-1236-3p, hsa-miR-1238-5p, hsa-miR-124-3p, hsa-miR-1255a, hsa-miR-1255b-5p, hsa-miR-1257, hsa-miR-125a-5p, hsa-miR-125b-5p, hsa-miR-1289, hsa-miR-1296-3p, hsa-miR-1301-3p, hsa-miR-1324, hsa-miR-1343-5p, hsa-miR-141-3p,
hsa-miR-143-5p, hsa-miR-144-3p, hsa-miR-1470, hsa-miR-149-3p, hsa-miR-149-5p, hsa-miR-155-5p, hsa-miR-15b-5p, hsa-miR-16-5p, hsa-miR-17-3p, hsa-miR-17-5p, hsa-miR-181b-5p, hsa-miR-1827, hsa-miR-186-5p, hsa-miR-191-5p, hsa-miR-192-5p, hsa-miR-193b-3p, hsa-miR-194-5p, hsa-miR-196a-3p, hsa-miR-200a-3p, hsa-miR-20a-5p, hsa-miR-20b-3p, hsa-miR-20b-5p, hsa-miR-210-3p, hsa-miR-2114-5p, hsa-miR-216a-5p,
hsa-miR-224-5p, hsa-miR-23b-3p, hsa-miR-24-3p, hsa-miR-25-3p, hsa-miR-296-3p, hsa-miR-3074-5p, hsa-miR-30a-5p, hsa-miR-30b-5p, hsa-miR-30c-5p, hsa-miR-30d-5p, hsa-miR-30e-5p, hsa-miR-3117-5p, hsa-miR-3124-3p, hsa-miR-3133, hsa-miR-3136-5p, hsa-miR-3140-5p, hsa-miR-3144-5p, hsa-miR-3150a-3p, hsa-miR-3160-3p, hsa-miR-3162-3p, hsa-miR-3175, hsa-miR-3197, hsa-miR-32-5p, hsa-miR-329-3p, hsa-miR-345-3p,
hsa-miR-34a-5p, hsa-miR-3616-3p, hsa-miR-362-3p, hsa-miR-3622a-3p, hsa-miR-3622b-3p, hsa-miR-3657, hsa-miR-3664-3p, hsa-miR-3671, hsa-miR-3675-3p, hsa-miR-375-3p, hsa-miR-378a-5p, hsa-miR-382-5p, hsa-miR-383-3p, hsa-miR-3929, hsa-miR-3934-3p, hsa-miR-3973, hsa-miR-421, hsa-miR-423-3p, hsa-miR-424-3p, hsa-miR-4263, hsa-miR-4266, hsa-miR-4267, hsa-miR-4275, hsa-miR-4284, hsa-miR-4286,
hsa-miR-4300, hsa-miR-4311, hsa-miR-4319, hsa-miR-4324, hsa-miR-4329, hsa-miR-4433a-3p, hsa-miR-4433b-3p, hsa-miR-4439, hsa-miR-4453, hsa-miR-4457, hsa-miR-4478, hsa-miR-4481, hsa-miR-4495, hsa-miR-4501, hsa-miR-4504, hsa-miR-4538, hsa-miR-4649-3p, hsa-miR-4667-3p, hsa-miR-4669, hsa-miR-4684-5p, hsa-miR-4695-5p, hsa-miR-4700-3p, hsa-miR-4722-5p, hsa-miR-4728-5p, hsa-miR-4732-3p,
hsa-miR-4745-5p, hsa-miR-4758-5p, hsa-miR-4760-3p, hsa-miR-4768-3p, hsa-miR-4779, hsa-miR-4786-5p, hsa-miR-4793-5p, hsa-miR-485-5p, hsa-miR-491-5p, hsa-miR-5003-5p, hsa-miR-505-3p, hsa-miR-510-5p, hsa-miR-511-3p, hsa-miR-512-5p, hsa-miR-515-5p, hsa-miR-5187-5p, hsa-miR-5196-3p, hsa-miR-519a-3p, hsa-miR-519b-3p, hsa-miR-519c-3p, hsa-miR-519d-3p, hsa-miR-519e-5p, hsa-miR-520g-3p, hsa-miR-520h, hsa-miR-526b-3p,
hsa-miR-539-5p, hsa-miR-542-3p, hsa-miR-548aa, hsa-miR-548ad-3p, hsa-miR-548ag, hsa-miR-548ai, hsa-miR-548ap-3p, hsa-miR-548az-5p, hsa-miR-548ba, hsa-miR-548c-3p, hsa-miR-548t-3p, hsa-miR-548t-5p, hsa-miR-548u, hsa-miR-548v, hsa-miR-551b-5p, hsa-miR-5588-3p, hsa-miR-5591-5p, hsa-miR-5690, hsa-miR-5693, hsa-miR-570-5p, hsa-miR-5700, hsa-miR-576-5p, hsa-miR-6090, hsa-miR-6125, hsa-miR-615-3p,
hsa-miR-628-5p, hsa-miR-629-3p, hsa-miR-642a-3p, hsa-miR-642b-3p, hsa-miR-6499-3p, hsa-miR-6502-3p, hsa-miR-6507-3p, hsa-miR-6515-3p, hsa-miR-6516-3p, hsa-miR-665, hsa-miR-670-5p, hsa-miR-6726-5p, hsa-miR-6730-3p, hsa-miR-6749-3p, hsa-miR-6753-5p, hsa-miR-6757-5p, hsa-miR-6763-5p, hsa-miR-6765-5p, hsa-miR-6771-3p, hsa-miR-6776-5p, hsa-miR-6778-5p, hsa-miR-6785-5p, hsa-miR-6786-5p, hsa-miR-6795-3p, hsa-miR-6804-3p,
hsa-miR-6808-5p, hsa-miR-6825-5p, hsa-miR-6826-3p, hsa-miR-6827-5p, hsa-miR-6883-5p, hsa-miR-6884-5p, hsa-miR-6887-3p, hsa-miR-6893-5p, hsa-miR-708-5p, hsa-miR-711, hsa-miR-7113-3p, hsa-miR-7113-5p, hsa-miR-7152-5p, hsa-miR-7160-5p, hsa-miR-7161-5p, hsa-miR-765, hsa-miR-766-3p, hsa-miR-767-3p, hsa-miR-769-5p, hsa-miR-7977, hsa-miR-8065, hsa-miR-8087, hsa-miR-877-5p, hsa-miR-920, hsa-miR-92a-3p,
hsa-miR-92b-3p, hsa-miR-93-5p, hsa-miR-939-5p, hsa-miR-940, hsa-miR-943, hsa-miR-99a-5p
